Organism: Xenopus tropicalis
Source: Alliance of Genome Resources disease annotations
Evidence codes: IEA electronic annotation

Associated genes (8):
- kcnj16 (potassium inwardly rectifying channel subfamily J member 16): implicated via orthology, IEA based on Kcnj16 (Rno)
- dab2 (Dab, mitogen-responsive phosphoprotein, homolog 2): marker via orthology, IEA based on Dab2 (Rno)
- myh9 (myosin heavy chain 9): marker via orthology, IEA based on Myh9 (Rno)
- slc38a3 (solute carrier family 38 member 3): marker via orthology, IEA based on Slc38a3 (Rno)
- edn1 (endothelin 1): implicated via orthology, IEA based on Edn1 (Rno)
- rhcg (Rh family C glycoprotein): marker via orthology, IEA based on Rhcg (Rno)
- slc4a1 (solute carrier family 4 member 1 (Diego blood group)): marker via orthology, IEA based on Slc4a1 (Rno)
- runx2 (RUNX family transcription factor 2): marker via orthology, IEA based on Runx2 (Rno)

Further genes annotated to more specific terms (16):
- tsfm (Ts translation elongation factor, mitochondrial)
- aqp2 (aquaporin 2)
- trmt5 (tRNA methyltransferase 5)
- bcs1l (BCS1 homolog, ubiquinol-cytochrome c reductase complex chaperone)
- pnpla8 (patatin like phospholipase domain containing 8)
- pygl (phosphorylase, glycogen, liver)
- aqp2l (aquaporin-2)
- mrps16 (mitochondrial ribosomal protein S16)
- mpc1 (mitochondrial pyruvate carrier 1)
- dlat (dihydrolipoamide S-acetyltransferase)
- lyrm7 (LYR motif containing 7)
- iscu (iron-sulfur cluster assembly enzyme)
- suclg1 (succinate-CoA ligase, alpha subunit)
- dld (dihydrolipoamide dehydrogenase)
- slc25a5 (solute carrier family 25 member 5)
- slc25a4 (solute carrier family 25 member 4)

Disease: metabolic acidosis
An acquired metabolic disease that characterized by excessive production of acid.
Identifier: DOID:0050758
Synonyms: metabolic acidoses
Parent terms: is a acquired metabolic disease; is a Acidoses
Child terms with annotated genes: diabetic ketoacidosis (2); lactic acidosis (14)
